Disease: developmental delay with variable cardiac and renal congenital anomalies and dysmorphic facies
Species: Danio rerio
Database: Alliance of Genome Resources disease annotations
Description: An autosomal recessive intellectual developmental disorder characterized by congenital anomalies that mainly affect the cardiac and/or renal systems, dysmorphic craniofacial features apparent from birth, and mild to moderate neurodevelopmental delay, usually with hypotonia, delayed walking, impaired intellectual development, and poor speech acquisition, that has material basis in homozygous mutation in the PAN2 gene on chromosome 12q13.
Identifier: DOID:0070712
Synonyms: DEDCRF; DEVELOPMENTAL DELAY WITH VARIABLE CARDIAC AND RENAL CONGENITAL ANOMALIES AND DYSMORPHIC FACIES
Parent terms: is a autosomal recessive intellectual developmental disorder
Evidence codes: IEA electronic annotation

Associated genes (1):
- pan2 (poly(A) specific ribonuclease subunit PAN2): implicated via orthology, IEA based on PAN2 (Hsa)
